UBE4A
Homo sapiens, miEAA, miRTarBase mature

microRNAs (21):
- hsa-miR-7155-5p
- hsa-miR-29b-2-5p
- hsa-miR-659-3p
- hsa-miR-5087
- hsa-miR-4700-5p
- hsa-miR-17-5p
- hsa-miR-15a-5p
- hsa-miR-195-5p
- hsa-miR-3170
- hsa-miR-7703
- hsa-miR-637
- hsa-miR-6855-5p
- hsa-miR-16-5p
- hsa-miR-374a-5p
- hsa-miR-193b-5p
- hsa-miR-4667-5p
- hsa-miR-326
- hsa-miR-15b-5p
- hsa-miR-514a-5p
- hsa-miR-8089
- hsa-miR-330-5p
